NEUROMUSCULAR DISEASE
Homo sapiens, Enrichr library Jensen DISEASES Curated 2025

Set type: genes associated with a disease
Resource: http://diseases.jensenlab.org/

Genes (112):
- MYO9A (myosin IXA)
- AIFM1 (apoptosis inducing factor mitochondria associated 1)
- PLEC (plectin)
- PMP2 (peripheral myelin protein 2)
- DNAJB2 (DnaJ heat shock protein family (Hsp40) member B2)
- DCTN2 (dynactin subunit 2)
- LMNA (lamin A/C)
- SLC18A3 (solute carrier family 18 member A3)
- ABHD12 (abhydrolase domain containing 12, lysophospholipase)
- DNMT1 (DNA methyltransferase 1)
- BAG3 (BAG cochaperone 3)
- DCTN1 (dynactin subunit 1)
- MME (membrane metalloendopeptidase)
- SNAP25 (synaptosome associated protein 25)
- LITAF (lipopolysaccharide induced TNF factor)
- COX6A1 (cytochrome c oxidase subunit 6A1)
- YARS1 (tyrosyl-tRNA synthetase 1)
- SIGMAR1 (sigma receptor chaperone 1)
- ATP2A1 (ATPase sarcoplasmic/endoplasmic reticulum Ca2+ transporting 1)
- GNB4 (G protein subunit beta 4)
- SLC5A7 (solute carrier family 5 member 7)
- MCM3AP (minichromosome maintenance complex component 3 associated protein)
- MTMR2 (myotubularin related protein 2)
- SBF2 (SET binding factor 2)
- KIF5A (kinesin family member 5A)
- HSPB8 (heat shock protein family B (small) member 8)
- HINT1 (histidine triad nucleotide binding protein 1)
- CHRNA1 (cholinergic receptor nicotinic alpha 1 subunit)
- HSPB1 (heat shock protein family B (small) member 1)
- SLC25A46 (solute carrier family 25 member 46)
- VAMP1 (vesicle associated membrane protein 1)
- AARS1 (alanyl-tRNA synthetase 1)
- PTRH2 (peptidyl-tRNA hydrolase 2)
- GJB1 (gap junction protein beta 1)
- INF2 (inverted formin 2)
- DOK7 (docking protein 7)
- MPV17 (mitochondrial inner membrane protein MPV17)
- ALG14 (ALG14 UDP-N-acetylglucosaminyltransferase subunit)
- ALG2 (ALG2 alpha-1,3/1,6-mannosyltransferase)
- COLQ (collagen like tail subunit of asymmetric acetylcholinesterase)
- GARS1 (glycyl-tRNA synthetase 1)
- IGHMBP2 (immunoglobulin mu DNA binding protein 2)
- DHTKD1 (dehydrogenase E1 and transketolase domain containing 1)
- DYNC1H1 (dynein cytoplasmic 1 heavy chain 1)
- SLC25A1 (solute carrier family 25 member 1)
- SETX (senataxin)
- KARS1 (lysyl-tRNA synthetase 1)
- COL13A1 (collagen type XIII alpha 1 chain)
- DRP2 (dystrophin related protein 2)
- FIG4 (FIG4 phosphoinositide 5-phosphatase)
- MED25 (mediator complex subunit 25)
- JAG1 (jagged canonical Notch ligand 1)
- GDAP1 (ganglioside induced differentiation associated protein 1)
- DPAGT1 (dolichyl-phosphate N-acetylglucosaminephosphotransferase 1)
- VCP (valosin containing protein)
- JPH1 (junctophilin 1)
- GBF1 (golgi brefeldin A resistant guanine nucleotide exchange factor 1)
- NAGLU (N-acetyl-alpha-glucosaminidase)
- SPG11 (SPG11 vesicle trafficking associated, spatacsin)
- KIF1B (kinesin family member 1B)
- PRPS1 (phosphoribosyl pyrophosphate synthetase 1)
- NEFH (neurofilament heavy chain)
- CADM3 (cell adhesion molecule 3)
- SURF1 (SURF1 cytochrome c oxidase assembly factor)
- MUSK (muscle associated receptor tyrosine kinase)
- CHRNB1 (cholinergic receptor nicotinic beta 1 subunit)
- SBF1 (SET binding factor 1)
- LRP4 (LDL receptor related protein 4)
- GFPT1 (glutamine--fructose-6-phosphate transaminase 1)
- CHRNE (cholinergic receptor nicotinic epsilon subunit)
- SCN4A (sodium voltage-gated channel alpha subunit 4)
- ARHGEF10 (Rho guanine nucleotide exchange factor 10)
- LRSAM1 (leucine rich repeat and sterile alpha motif containing 1)
- MORC2 (MORC family CW-type zinc finger 2)
- NEFL (neurofilament light chain)
- FBLN5 (fibulin 5)
- CHRND (cholinergic receptor nicotinic delta subunit)
- PMP22 (peripheral myelin protein 22)
- SGPL1 (sphingosine-1-phosphate lyase 1)
- PLEKHG5 (pleckstrin homology and RhoGEF domain containing G5)
- SH3TC2 (SH3 domain and tetratricopeptide repeats 2)
- COA7 (cytochrome c oxidase assembly factor 7)
- SYT2 (synaptotagmin 2)
- CNTNAP1 (contactin associated protein 1)
- SCO2 (synthesis of cytochrome C oxidase 2)
- RAPSN (receptor associated protein of the synapse)
- POLR3B (RNA polymerase III subunit B)
- PRX (periaxin)
- TRIM2 (tripartite motif containing 2)
- MARS1 (methionyl-tRNA synthetase 1)
- BSCL2 (BSCL2 lipid droplet biogenesis associated, seipin)
- PDXK (pyridoxal kinase)
- EGR2 (early growth response 2)
- AGRN (agrin)
- PREPL (prolyl endopeptidase like)
- TRPV4 (transient receptor potential cation channel subfamily V member 4)
- DNM2 (dynamin 2)
- ATP7A (ATPase copper transporting alpha)
- RAB7A (RAB7A, member RAS oncogene family)
- SPTLC1 (serine palmitoyltransferase long chain base subunit 1)
- PDK3 (pyruvate dehydrogenase kinase 3)
- HSPB3 (heat shock protein family B (small) member 3)
- FGD4 (FYVE, RhoGEF and PH domain containing 4)
- SLC12A6 (solute carrier family 12 member 6)
- NDRG1 (N-myc downstream regulated 1)
- ITPR3 (inositol 1,4,5-trisphosphate receptor type 3)
- ATP1A1 (ATPase Na+/K+ transporting subunit alpha 1)
- CHAT (choline O-acetyltransferase)
- MFN2 (mitofusin 2)
- WARS1 (tryptophanyl-tRNA synthetase 1)
- HK1 (hexokinase 1)
- HARS1 (histidyl-tRNA synthetase 1)
